Organism: Homo sapiens
Source: miEAA, miRPathDB GO Molecular function mature

microRNAs (1):
- hsa-miR-4689

microRNA set: sodium-independent organic anion transmembrane transporter activity
